# NR5A2 (nuclear receptor subfamily 5 group A member 2)

Organism: Homo sapiens
Source: ChEA3 tissue library, ovary
Content: genes co-expressed with the factor in samples of this tissue

Co-expressed genes (300):
KLHL4, PRKAR2B, TAB3, FKBP5, TCAF1, SLC46A3, DHCR24, RTL9, ZFAND5, APPL2, SLC47A1, TNFSF11, DPYSL3, GREB1, UGP2, HPCAL4, PXYLP1, GASK1B, KIF13B, IL6ST, PTGS2, GLDN, PORCN, HSD11B1, TECRL,
TMEM200A, MAP3K5, PLP1, ZEB2, NPTX2, SPHKAP, SLC6A6, C3orf36, RP11-1113L8.2, SMARCA1, SRPX, HSD3B2, SEMA3A, ARHGAP20, TMEM229A, ALDH3A2, NT5C1A, FLRT2, CITED1, NPY2R, ST3GAL4, FHOD3, ATP1A1, SFRP5, ECE1,
RP11-815D16.1, PRKX, RPL17P46, CPM, WIPF3, RP5-1055C14.6, MFSD6, CTB-50E14.5, THBS4, SORBS2, ACSL4, RUNX2, NOBOX, SLCO2A1, CD99, CUL4B, RDX, DCAF12L2, STAR, MGARP, FNDC4, MBOAT4, CCDC69, TMEM229B, RGL1,
LCN9, CMAS, AADAC, RP11-12D5.2, RAPGEF4, OCRL, NREP, ADAMTS9, ITPR1, RP11-217F16.1, FOS, ENTPD6, TGM4, AMOTL1, ELOVL5, GATA6, LINGO2, GPC6, HS2ST1, WI2-1896O14.1, FDX1, HSD3BP1, PLA2G4A, ZNF189, AQP2,
RP11-364B14.3, ALAD, C1orf141, FOSB, PEG3, ELK1, GREB1L, RHOU, PRKCH, AC013461.1, CSDC2, TMEM150C, FLVCR2, ACAN, INHA, CHST3, GATA4, PCNX1, RAB20, TMX4, ADORA2BP1, PWWP3B, SCARB1, RP11-809N8.5, CYP51A1P2,
JCAD, FOXO1, ELAPOR2, USP13, PCSK6, RAB11FIP3, CCKBR, ME2, ZNF275, CSGALNACT1, LRAT, HSPG2, BNIP3L, MCL1, CYP11A1, NUDT16, SUN2, RP1-229K20.5, GRB14, CST2, HIF1A, HSPB3, C2CD2, CHST7, SDK1,
SMC6, GAPDHP74, MRO, JUN, FGFBP2, TMEM37, GARIN4, GSTA4, EGR2, PTPRN, CDC14B, UBE2FP1, GPC1, BMP3, WDR44, LRRC8A, EGR1, ADPRH, AOC3, FUT4, AC110754.3, PRRG1, MTCO1P39, RNF14, SIMC1,
NECAB2, ACSS3, WASF1, HDC, PPP1R15B, PLEKHH1, TRPC3, C11orf96, NR4A1, TOX2, MYO1B, ARHGAP6, MORF4L2, CRISPLD2, MERTK, TCAF1P1, SRPX2, WNK3, MRAP, SETDB2, CYP51A1, DIRAS3, BBS12, KL, SMIM3,
ANKRD22, GRAMD1B, LRRC8C, DCAF8L2, AASS, ARHGEF6, LHCGR, VCF1, CYP2AB1P, HSD3BP2, TCAF2P1, PRKCA, PHF10, SCD, EGR4, NDFIP1, HMGCR, SAMHD1, PSD3, RPL21P133, TMEM164, PTGES, MSMO1, STOM, KLF6,
SCML2P2, PKP2, CTC-459F4.8, NTS, RP11-446H18.1, CCBE1, SERINC3, KIAA1958, LL0XNC01-37G1.2, NSG1, NPR3, ACE2, IRAK3, RP11-3B12.4, MTMR2, ADAMTS1, TFE3, ARL5AP3, CITED2, HSD17B1, LPL, RP11-155G14.5, GNS, ARHGAP42, MMD,
ACP3, MDFIC, C1QTNF1, ESYT2, ARL6IP1, RHOB, NEK7, ITPRID2, DUSP6, SERPINE2, AFF2, FGF12, CELA2B, EGR3, JADE1, RHOBTB1, SYN1, PANX1, HS3ST1, ACSM3, PCGF5, ACSS1, RP11-498D10.8, LDLR, PARM1,
CYP19A1, ANTXR2, ABCA8, PPM1L, PROK1, PTPRH, UBR3, PTPRG, FLNB, RP11-764I5.1, RASD1, LACC1, ARMCX3, UNC5C, TBL1X, RHBDD2, CCDC85A, RP11-266L9.6, GPAT3, SEMA6A, NKAIN1, MAN1A1, TBC1D9B, SERINC1, PAM
